Joubert syndrome 32
Homo sapiens, GenCC gene-disease validity submissions

Identifier: MONDO:0033309

Genes (1):
- SUFU (SUFU negative regulator of hedgehog signaling): limited (autosomal recessive, Ambry Genetics); strong (autosomal recessive, Labcorp Genetics (formerly Invitae)) PMID:28965847; strong (autosomal recessive, PanelApp Australia) PMID:19533801 PMID:28965847; strong (autosomal recessive, G2P) PMID:28965847
